Organism: Homo sapiens
Source: Harmonizome dataset Rummagene Transcription Factor Associations 2026
Set type: transcription factor
Association: gene-transcription factor associations from automated text-mining of biomedical literature
Measurement: association by text-mining

Genes (23):
RSPRY1, PLPP6, CASKIN1, TMEM185B, CHST15, MFSD2B, TTLL4, NUDCD3, ZNF638, NOX4, AR, RFK, RASGRP2, DHTKD1, FCAMR, MFSD8, TSPAN33, FRY, KCNIP2, MOGS, ZNF75A, ZNF547, PRICKLE2

Gene list: PMC7616986-EMS181817-supplement-Supplemenatry_tables.pdf-298-ZNF610_ZNF610
Study: PMC7616986
